Gene set: PMC10136533__F2
Species: Homo sapiens
Database: Harmonizome dataset PFOCR Pathway Figure Associations 2024
Description: Regulatory network of OTUD5 in immune response and DNA damage repair (Pathway Figure Optical Character Recognition, )
Study: PMC10136533
Link: https://pfocr.wikipathways.org/figures/PMC10136533__F2.html
Set type: pathway
Association: protein-pathway associations extracted from figures in published literature
Measurement: association by literature curation

Genes (12):
- IRF3 (interferon regulatory factor 3)
- UBR5 (ubiquitin protein ligase E3 component n-recognin 5)
- TP53 (tumor protein p53)
- CGAS (cyclic GMP-AMP synthase)
- BAX (BCL2 associated X, apoptosis regulator)
- TBK1 (TANK binding kinase 1)
- TRAF3 (TNF receptor associated factor 3)
- RORC (RAR related orphan receptor C)
- PDCD5 (programmed cell death 5)
- MYD88 (MYD88 innate immune signal transduction adaptor)
- SSRP1 (structure specific recognition protein 1)
- IRF7 (interferon regulatory factor 7)
